# chaperone binding

Organism: Homo sapiens
Source: miEAA, miRPathDB GO Molecular function mature

microRNAs (7):
hsa-miR-138-5p, hsa-miR-155-3p, hsa-miR-16-5p, hsa-miR-214-3p, hsa-miR-30a-5p, hsa-miR-34a-5p, hsa-miR-365a-3p
